# NONMMUG019341

Organism: Mus musculus
Source: miEAA, NPInter precursor

microRNAs (5):
mmu-mir-132, mmu-mir-148a, mmu-mir-148b, mmu-mir-152, mmu-mir-212
